CC8.1
Caenorhabditis elegans, WormEnrichr library PPI Hubs BioGRID 2018

Set type: interaction partners of the named gene

Genes (14):
- apc-11 (Anaphase-promoting complex subunit 11)
- app-1 (Xaa-Pro aminopeptidase app-1)
- daf-22 (Non-specific lipid-transfer protein-like 2)
- F08G2.5 (WW domain-containing protein)
- gld-1 (Female germline-specific tumor suppressor gld-1)
- gsk-3 (Glycogen synthase kinase-3)
- icd-2 (Nascent polypeptide-associated complex subunit alpha)
- ima-3 (Importin subunit alpha-3)
- mpk-1 (Mitogen-activated protein kinase mpk-1)
- rps-10 (Plectin/eS10 N-terminal domain-containing protein)
- sel-10 (F-box/WD repeat-containing protein sel-10)
- syp-3 (Synaptonemal complex protein 3)
- ubq-2 (Ubiquitin)
- Y71G12B.27 (Cyclin-dependent kinases regulatory subunit)
